Organism: Rattus norvegicus
Source: Alliance of Genome Resources disease annotations
Evidence codes: IEA electronic annotation

Associated genes (1):
- Gli3 (GLI family zinc finger 3): implicated via orthology, IEA based on GLI3 (Hsa)

Disease: preaxial polydactyly type IV
A polydactyly that has material basis in heterozygous mutation in the GLI3 gene on chromosome 7p14.
Identifier: DOID:0060985
Synonyms: CP1; crossed polydactyly type 1; crossed polydactyly type I; POLYSYNDACTYLY 4; PPD4; preaxial polydactyly 4
Parent terms: is a autosomal dominant disease; is a Preaxial Polydactyly
